Organism: Homo sapiens
Source: Probes & Drugs

Targets (5):
- LMNA (lamin A/C): biochemical pActivity 4.95
- KMT2A (lysine methyltransferase 2A): biochemical pActivity 4.45
- MEN1 (menin 1): biochemical pActivity 4.45
- MAPT (microtubule associated protein tau): biochemical pActivity 4.55
- AMPC: biochemical pActivity 6.2

Compound: WAY-343828
